# histone butyryltransferase activity

Organism: Homo sapiens
Source: Gene Ontology annotations
Aspect: molecular function
Evidence codes: IEA electronic annotation

Catalysis of the reaction: butyryl-CoA + histone = CoA + butyryl-histone.

Genes annotated directly (1):
- EP300 (EP300 lysine acetyltransferase): enables, IEA

Identifier: GO:0140069
Parent terms: is a peptide butyryltransferase activity; is a histone modifying activity
